Organism: Homo sapiens
Source: ChEA3 tissue library, hematopoietic
Content: genes co-expressed with the factor in samples of this tissue

Co-expressed genes (300):
DPRXP3, CTD-2054H24.1, RP11-73M18.11, TDGP1, MRPL58, RP11-812E19.13, FAM204CP, RP11-34P13.15, TCAF2, KRT9, DDX31, MIS18BP1, AMBRA1, RPL35P6, IK, FBXO36, TMEM170A, KLF3P1, LSM2, AC007238.1, RPSAP19, IFI27L1, PDP1, ATP2B1, RPL18AP17,
AC090625.1, NKAIN4, ALG9, PHF3, SEPTIN14P21, KIR2DL4, TNPO1P1, RPL12P29, CTB-23I7.2, RP11-504P24.3, MRPL22, RP5-933K21.2, CTD-2021K4.1, TDG, CAD, AKAP13, PLEKHG6, BIK, RP11-15E18.5, HRH2, DHX29, RP11-488L18.4, NANOGP6, EIF3I, NME1P1,
SAR1AP4, COBLL1, LCN12, CSRNP1, AP4M1, GHRH, EQTN, SERTAD2, RP11-330M2.3, CLEC5A, MCL1, CHSY1, CCNL1, HOXB4, IFFO2, FOSL2, NEUROG2, FBRS, VAMP3, HABP2, RP11-247I13.6, RP11-583F24.4, RRP7A, PER1, CHMP6,
TCN2, LINGO3, DISP1, SMCHD1, ITPRID2, FO538757.1, KLF6, KRAS, RP11-277P12.6, HIPK1, SLF1, H3-3B, RNF220, SELENOO, RPL26, AHR, MYO15B, SEPTIN2, RP11-175I17.6, JUND, WASH6P, WASHC1, USP17L18, ATF4, TIMM9P2,
JAK2, RPL7AP60, ETS2, PTS, SEPSECS, GNA15, ZBTB43, CYTH1, LENG8, CD44, PCGF3, PITPNM1, SF1, H1-10, MMP23B, EPHB6, FBLL1, NIP7, SARAF, FUT4, CAPN3, EIF3IP1, MEF2D, MYADM, ATF3,
RP11-615J4.4, CASZ1, IRF2BP2, SIRPG, PURB, ZNF443, ZBTB39, ELF4, CHAD, ATP8B4, ANXA1, SEPTIN14P2, PBXIP1, HMGB2P1, DDX39B, ESYT2, TGOLN2, KLF13, PIM3, ZNF318, YTHDC1, SFPQ, FBXL17, RAB44, ZC3H12A,
PPP1R15A, OPN1SW, PRR14, SEMA4A, CKAP2P1, LEMD2, KDM2A, ATXN1L, DUSP8, RBM27, AC007908.1, FOSB, RPS24, PPTC7, DDX3X, RP3-431A14.4, VIM, KLF9, SLC9B1P2, HSF2BP, EDDM3B, MIDN, MT-ND1, MAFK, TPT1,
HOXB3, DLG4, CXXC1, PTGER4, TAF7L, DYRK1A, MTF1, PLCL2, MAP3K1, NUDC, RPL35AP31, ARID5A, ARAP2, IGLVIVOR22-2, RP11-106E7.1, FEM1C, GAL3ST2, ZBED4, PLEK, STAC3, DOCK2, HNRNPL, FAM53C, SPNS2, RELA,
CCDC88C, FNBP4, FMNL1, UBALD1, FAHD2CP, PELI1, PMAIP1, AC093162.5, B3GALNT1P1, ZSCAN9, CHRNB1, PTP4A1, RP11-232D9.1, REL, DENND5A, BCL3, CTD-2526L21.3, VAPA, SON, MACROH2A1, FAM229B, ACTR1B, PPAN-P2RY11, PHC1, RP11-763B22.3,
DYNC1LI2, PIK3R1, TMEM259, CCDC188, CPXM1, CELF2, MAPKAPK3, RP4-733B9.1, GOLGA8N, ZNF584, WASH7P, IGKV1-22, KRT18P16, JUN, SRSF5, CLEC2B, RP11-667M19.1, CABIN1, CIRBP, USP49, ARL8A, RP11-574K11.27, UBQLN1, HHEX, TUBB4BP5,
ADGRE5, ADORA2B, TP53INP2, RELB, RGL2, PABPN1, CBX4, PPP3R1, NUFIP2, FNBP1, MAPK8IP3, MTFR2, RP11-271K11.1, RPL39P6, HOXA5, SLC17A9, RP11-321E2.12, LRCH4, LPGAT1, CDH12P1, CDH12P3, RP11-974F13, NEU4, MRPS5P3, LUZP1,
KRT17P2, MARCHF5, MCTP2, RP11-312J18.3, FLT3, CTC-459F4.6, STK26, SAP30BP, CRBN, RGCC, CHPF2, KSR1, EMB, HDAC10, SCAF4, IRGQ, TMEM123, MED13L, RPS12, SNX1, ZFPL1, PLEKHM2, DENND3, RASSF5, ITGAX

Transcription factor: ELF1 (E74 like ETS transcription factor 1)
